Organism: Homo sapiens
Source: DISEASES (Jensen lab), knowledge channel; confidence from 1 to 5

Genes annotated directly (2):
- EXT1 (exostosin glycosyltransferase 1): confidence 5, MedlinePlus | confidence 4, UniProtKB-KW
- EXT2 (exostosin glycosyltransferase 2): confidence 5, MedlinePlus | confidence 4, UniProtKB-KW

Genes annotated directly: confidence 5, MedlinePlus (6):
- PFN1 (profilin 1)
- SOST (sclerostin)
- SQSTM1 (sequestosome 1)
- TNFRSF11A (TNF receptor superfamily member 11a)
- TNFRSF11B (TNF receptor superfamily member 11b)
- ZNF687 (zinc finger protein 687)

Further genes annotated to more specific terms (6):
ALX4, HNRNPA1, VCP, COL1A1, HNRNPA2B1, PHF21A

Term: hyperostosis
A bone remodeling disease that results in an abnormal growth of located in bone.
Identifier: DOID:205
Synonyms: Bone Hypertrophies; Bone Hypertrophy; Hyperostoses; hypertrophy of bone
Parent terms: is a bone remodeling disease
Child terms with annotated genes: SOST-related sclerosing bone dysplasia (1); exostosis (4); Caffey disease (1); Paget disease of bone (8)
